phospholipid metabolic process
Bos taurus, Gene Ontology annotations

The chemical reactions and pathways involving phospholipids, any lipid containing phosphoric acid as a mono- or diester.

Identifier: GO:0006644
Synonyms: phospholipid metabolism
Parent terms: is a lipid metabolic process; is a organophosphate metabolic process
Child terms with annotated genes: glycerophospholipid metabolic process (198); sphinganine-1-phosphate metabolic process (1); sphingomyelin metabolic process (18); phospholipid biosynthetic process (141); phospholipid catabolic process (28); geranyl diphosphate metabolic process (3); geranylgeranyl diphosphate metabolic process (6); farnesyl diphosphate metabolic process (4); isopentenyl diphosphate metabolic process (5); dimethylallyl diphosphate metabolic process (3)
Aspect: biological process
Evidence codes: IBA biological aspect of ancestor; IDA direct assay; IEA electronic annotation; ISS sequence or structural similarity

Genes annotated directly (5):
- GDE1 (glycerophosphodiester phosphodiesterase 1): involved in, ISS; IBA
- LPL (lipoprotein lipase): involved in, IDA PMID:10727238
- PLPP2 (phospholipid phosphatase 2): involved in, IEA; ISS; IBA
- PLPP3 (phospholipid phosphatase 3): involved in, IEA; ISS; IBA
- PNLIPRP2 (pancreatic lipase related protein 2): involved in, ISS

Genes annotated directly: involved in, IEA (31):
PLA2G12B, LOC112443425, PLPP1, PROCA1, LOC613966, PLA2G2E, PLA2G1B, PLA2G2C, LPCAT3, MBOAT7, CASP6, LOC507201, CYP2W1, PLA2G2D3, PLA2G2D4, ALOX15B, LPCAT1, PLA2G3, BLOC1S6, AGPAT4, GDPD3, LPCAT2, PLA2G5, LOC615045, PLA2G2F,
CLN8, OC90, PLPPR3, F1N7P3, TAFAZZIN, LOC521383

Genes annotated directly: involved in, IEA; IBA (7):
- LOC101905992 (phospholipid phosphatase 3)
- PLPPR4 (phospholipid phosphatase related 4)
- PLPPR5 (phospholipid phosphatase related 5)
- PLPP4 (phospholipid phosphatase 4)
- PLPPR1 (phospholipid phosphatase related 1)
- PLPP5 (phospholipid phosphatase 5)
- PLPPR2 (phospholipid phosphatase related 2)

Further genes annotated to more specific terms (221):
A0A3Q1MBJ2, A0A3Q1MI16, ABCA3, ABHD12, ABHD12B, ABHD16A, ABHD3, ABHD4, ABHD5, ABHD6, ABHD8, ACP6, AGPAT1, AGPAT2, ALOX15, APOA1, APOA2, APOA4, ARV1, ATG14, BPNT1, BPNT2, CDIPT, CDS1, CDS2,
CEPT1, CERS4, CERS5, CERT1, CHKA, CHKB, CHPT1, CRLS1, CWH43, DDHD1, DEGS1, DGKA, DGKD, DGKE, DGKG, DGKH, DGKI, DGKK, DGKQ, DGKZ, DOLK, DPM1, DPM2, DPM3, E1B8W6,
ENPP2, ENPP7, ETNK1, ETNK2, FDFT1, FDPS, FIG4, FITM1, FLVCR1, G1K1P6, GGPS1, GNPAT, GPAM, GPAT2, GPAT3, GPAT4, HADHA, HDHD5, HMGCR, HYCC1, HYCC2, IDI1, IMPA1, IMPA2, INPP1,
INPP4A, INPP4B, INPP5A, INPP5B, INPP5D, INPP5E, INPP5F, INPP5J, INPP5K, INPPL1, IP6K2, IP6K3, ISYNA1, ITPKB, ITPKC, KDSR, LIPH, LIPI, LOC100297709, LOC521746, LPCAT4, LPGAT1, LPIN1, MBOAT1, MBOAT2,
MPPE1, MTM1, MTMR1, MTMR2, MTMR3, MTMR4, MTMR6, MTMR7, MTMR8, MTMR9, MVD, MVK, NAPEPLD, NR1H2, NR1H3, NUS1, OCRL, OSBP, PAFAH1B1, PCYT1A, PCYT1B, PCYT2, PEMT, PGAP2, PGAP3,
PGAP4, PGP, PGS1, PI4K2A, PI4K2B, PI4KA, PI4KB, PIGA, PIGB, PIGC, PIGF, PIGG, PIGH, PIGK, PIGL, PIGM, PIGN, PIGO, PIGQ, PIGS, PIGU, PIGV, PIGW, PIGX, PIGY,
PIGZ, PIK3C2A, PIK3C2B, PIK3C2G, PIK3C3, PIK3CA, PIK3CB, PIK3CD, PIK3CG, PIK3R1, PIKFYVE, PIP4K2A, PIP4K2B, PIP4K2C, PIP4P1, PIP4P2, PIP5K1A, PIP5K1B, PIP5K1C, PIP5KL1, PISD, PITPNC1, PLA2G15, PLA2G16, PLA2G4A,
PLA2G4B, PLA2G4D, PLA2G4E, PLA2G4F, PLA2G6, PLA2G7, PLAAT1, PLCB1, PLCB2, PLCB4, PLCD1, PLCG1, PLCG2, PLCH2, PLCL2, PLD1, PLD2, PLPP6, PMVK, PNPLA3, PNPLA6, PNPLA7, PNPLA8, PTDSS1, PTDSS2,
PTEN, SACM1L, SELENOI, SGMS1, SGMS2, SMPD1, SMPD2, SMPD3, SMPD4, SMPD5, SMPDL3A, SMPDL3B, SPHK2, SPTLC1, SPTSSA, SRD5A3, SYNJ1, SYNJ2, TAMM41, UVRAG, VAC14
